# mitochondrion (GO:0005739)

Organism: Homo sapiens
Source: miEAA, GO Annotations mature

microRNAs (4):
hsa-miR-17-5p, hsa-miR-29a-3p, hsa-miR-29b-3p, hsa-miR-29c-3p
